# positive regulation of hepatocyte apoptotic process

Organism: Rattus norvegicus
Source: Gene Ontology annotations
Aspect: biological process
Evidence codes: IMP mutant phenotype; ISO sequence orthology

Any process that activates or increases the frequency, rate or extent of hepatocyte apoptotic process.

Genes annotated directly (2):
- Selplg (selectin P ligand): involved in, IMP PMID:16365457
- Mir675 (microRNA 675): acts upstream of, ISO

Identifier: GO:1903945
Synonyms: up regulation of hepatocyte apoptotic process; up-regulation of hepatocyte apoptotic process; upregulation of hepatocyte apoptotic process
Parent terms: is a regulation of hepatocyte apoptotic process; is a positive regulation of epithelial cell apoptotic process
Regulates: positively regulates hepatocyte apoptotic process
